PFSK1
Homo sapiens, Harmonizome dataset DepMap CRISPR Gene Dependency

Primitive Neuroectodermal Tumor cell line (Cancer Dependency Map)

Link: https://depmap.org/portal/cell_line/ACH-001711
Set type: cell line
Association: gene-cell line associations by sensitivity of cell line to gene knockdown
Measurement: relative cell proliferation

Genes (1288):
SMCP, LPL, KLK15, FOXI1, USH2A, MTMR7, LNX2, KLHL4, RNF144A, SST, RNF112, EBF2, OPRD1, H6PD, POLN, PCDHGA8, ZNF582, IL5RA, ARR3, RD3, GNAL, TSPAN16, HYAL3, H1-0, GORAB,
NPNT, VGLL4, PIR, C9orf152, GSTCD, KRABD2, RTP4, C8B, POU3F1, ITPKB, PCDHA10, OR10H4, HUS1B, CDH7, LRRTM4, NUDT3, VEGFD, TECRL, CT47B1, CRYBB1, CHRNB2, KRTAP3-3, SMKR1, AMIGO2, OLFM3,
SDC4, HEBP2, LIPG, HOXA2, JDP2, GPR158, SCARA5, SH2D2A, UPP1, NLRP14, KIRREL1, C2CD4C, MAP6, KCNN2, PARP12, PGF, TREML4, SERPINF2, ROR2, TWIST2, OGG1, SPTBN2, KLHDC10, ZIC4, RBPMS2,
TRPM3, POMGNT1, CALY, TXNIP, PLA2G2D, TP53AIP1, CLNK, ASB17, PRPS1L1, CH25H, ETV4, MIF, TRIM4, KCNH6, ZNF211, TMEM214, HSPBP1, FOXJ2, RXFP1, RAB32, CORO2A, IKZF5, C22orf31, TSNARE1, ANKEF1,
FAM81A, THAP9, DGKI, SPATS2, C10orf62, TYW3, OR52N1, PCSK4, SLC39A11, OR14J1, SLCO6A1, FAM184B, FSTL5, TBC1D25, GABRA4, SPTBN4, NCKIPSD, TSPO, LPP, TMEM121, TTC34, MT1M, COL4A1, RBM15B, POPDC3,
TMC8, TENT5D, SLC5A7, FSD2, FABP2, TRIM22, TIMP1, CEP19, DDHD1, RTP5, FGF17, HSPB8, OTUD3, KCNJ15, PLPBP, RPTN, CRHR1, SNX4, EPCIP, POF1B, FMO1, EGFL6, ITGAM, ASB11, ISOC2,
EDA, SLCO1B3, HIVEP3, BHLHE22, PDLIM5, PLIN5, KRT28, NANOS2, SLC12A2, DNAJB4, GPM6B, GPR141, PCDHA6, DHX34, TRPT1, SCN1B, POMK, FHIP2B, RELT, RSRP1, MYADML2, ERICH6B, ZNF7, KNSTRN, MTX1,
HABP4, IQGAP3, PDYN, TJP3, GDF11, STPG4, RAB17, TSSK6, GCM1, LRRC66, RNASE12, SLC28A2, SHARPIN, KRT71, TGFB1I1, WDFY3, TET2, TAP2, MLH1, ETV1, SAPCD1, ZNF48, PER1, RAB27A, TBC1D16,
CCNB3, CCL5, MYOZ3, TOR1B, DOC2A, YIPF7, PPFIA3, DCAF17, SLC20A2, HYAL4, TLDC2, LMF1, NEIL3, FGF9, TTYH1, GPR157, CEP78, IGLL1, EDN3, POMGNT2, STON1, CFAP69, DNASE1L2, GPR174, GIMAP2,
ZNF200, CDCA7L, RGS3, ARHGEF1, TNFSF14, NTSR2, FBXL4, MIGA1, ULK4, INSYN1, PDGFB, ITGA11, ZNF829, POMT1, GSTZ1, TMEM145, ZBTB26, NOL3, NCOA7, ADGRF3, FAM13A, TTC21A, MC3R, HTRA3, MTERF2,
ZNF232, PEX5L, GDF2, ZXDB, HBD, KCNH2, LCN12, PARP6, PLPPR3, CRIP3, SMIM5, SNTB1, OR10K1, RNF149, PLEKHG1, EFEMP1, SIGLEC12, PFKFB1, DYNLT3, ALKBH6, DYDC1, HOXC9, ARMCX2, TMEM192, DUSP15,
CHRNA7, MSR1, SGCZ, ATG4D, EML4, PTPN6, ARL11, SOX13, ZNF362, FILIP1L, CYP4A22, DEFA5, MYSM1, NOG, TMEM125, SPARC, PMP2, ACMSD, POLL, HMGN4, KRT72, GALNT15, OR7A5, GKN2, CCDC150,
HLX, C1RL, JPH3, GPRC5B, TMEM95, ARPIN, TSLIG3C, MAP7D1, GFY, DUOX1, TMEM150B, LRRC59, ZNF764, MAB21L4, HOXC13, OR1L8, SLC40A1, NR0B1, PRKG1, IQCC, LY6G5C, ITPRIP, ANKRD13B, ZNF618, NPW,
CPT1C, AP1AR, HMOX1, HECTD3, MUSK, HPS6, AKT1S1, BEND4, SARAF, MYADM, OPCML, HINT1, CYP3A5, ABCG8, PPEF1, HOXD1, OR1L3, SLC30A10, LDB3, ATG7, PLIN1, TRAF3IP2, SUMF1, PPP1R16A, LMTK2,
LRRC71, TMEM185A, NRSN1, MAN2A2, P2RY1, SHISA5, PRKAR2B, RAB28, ZNF821, SYT12, ZNF460, MGLL, SENP2, GBP2, LPCAT2, PPARD, SCARF2, ATG14, NMBR, ATG12, RAB40AL, CLEC1B, ATAD2B, TMEM14C, COMP,
MRGPRG, FGF12, MEAK7, OR6N1, SEPTIN8, SRSF12, BORCS8, PIERCE1, ADCK1, HMGB2, COL5A3, SGCA, KRT20, CPLX2, OR6S1, CYP27A1, CLEC2D, ZC3HAV1, KCNAB2, SCN3B, HNRNPUL1, RPS6KB2, CRIP2, TRH, KIF3C,
GPR179, ADAP2, INPP5J, WSCD2, GNGT1, PCDHGB7, MITD1, TMTC4, STK32A, CST9L, ID1, PLEKHA7, GPR45, CDH15, DPYD, DPY19L1, STRN, RNF223, MTMR6, MAFK, TEX22, SAT1, NOL4, NME4, ATP2B3,
SLC16A9, DNAJC6, NEURL2, KCNK3, NAB2, CASP6, TSPAN9, ZNF142, CLDN15, FMO5, TRIM27, RGS19, LUM, CATSPER3, CIMIP2A, C10orf120, CLBA1, NAGA, FHOD3, FGF1, PCDH18, RPRD1A, DGAT2L6, AUNIP, PARP4,
SFXN3, SLC6A17, IFI6, CFAP96, MARVELD3, PRODH, TNFRSF13C, IMMP2L, PACRG, IFT43, CEACAM8, IRGC, PSAPL1, SWSAP1, MALL, SPACA3, MMP2, LAMB1, OR5AC2, TBC1D22A, COL4A4, PRDM11, DRC9, PKIG, DUSP1,
KIF1C, OR52E8, ELOA2, STPG1, C21orf58, TTC23L, OR5A1, PPP2R1B, PPP1R13B, ITGB8, FAM78B, KCNJ8, COQ8A, TM2D3, DNAAF19, CD300LG, RESF1, UGDH, NELL2, CERS4, TSHZ3, PHRF1, RAD23A, GNG11, SLC28A3,
GXYLT2, ALDH3A1, SNX1, TPM1, GYPE, FUCA1, SLC6A9, ATP9B, DDX4, FLVCR2, STK31, DACT3, ACSS1, NEFH, TXNL1, OSMR, RND3, C8orf88, CIB1, SLC36A4, LAP3, NKX2-4, FES, HRH3, ANKRD61,
KRTAP11-1, TRIM3, ALPK1, KRT40, TUBAL3, APOL5, KCTD12, HEXD, DLL4, SLC35D1, TMX4, KRT26, GFUS, NRXN2, PAPPA2, ABHD12B, HSD17B7, PCDHB2, REX1BD, TPH1, CD200R1, TM4SF4, GPR17, SLC25A14, TNS1,
FKBP10, PTCH1, ABHD14B, TRIML1, WNT9B, JAKMIP1, STK25, GHITM, DNPH1, FREM3, PDE6H, NADK, SLC27A6, EMID1, KCNA6, POU4F2, PRCD, PRKCG, RERG, PITPNC1, CNIH3, PLEKHH2, ARHGEF10, ABHD15, DRC2,
USP27X, KIAA0513, CHST7, LRP1B, CDH17, DYRK4, C14orf180, RIGI, LETM2, IL36RN, TJP2, PF4V1, ZBED3, KIAA0319, IZUMO4, LMBRD1, C11orf86, IDH2, LHFPL6, NKX1-2, ITGA1, ROBO3, FGF7, LRRFIP1, PDZD2,
DACT2, APCDD1L, TNFRSF25, WRAP53, PCDHA5, SPINK5, OR9G4, ZNF792, TMEM72, SLC24A3, THAP7, PPP3CC, PAGE1, SERP2, FAM53A, CPED1, TUBG2, RPRML, HOXB3, MDP1, TSPAN4, ZFP92, NTRK1, NECAP2, LHCGR,
STK32C, ROPN1L, FCRL5, SHPK, SPATA46, C1QL3, HEATR9, JMJD8, FIGN, PIGV, ADPRM, GRK5, GCA, XYLB, RIN2, SLC6A7, ZNF558, ZNF257, UNKL, FBXO2, DOK5, ALDH3A2, TACR3, AP2A2, SVEP1,
SDF2, MOB1B, ABCA8, FHL5, FHIP1B, MAD1L1, KLHL21, SYN1, VWA3A, BCL2L12, ZNF331, DISP1, KRT35, GPRIN1, SMC1B, MAMLD1, LINGO4, NOS1, DNHD1, ATP1A3, ANKDD1A, HSD17B6, RHEBL1, TMEM182, BRSK2,
MYH3, LAMP1, OR5M10, IRGQ, PTH2, DYSF, FABP12, SHCBP1, RTN4R, SOWAHB, TRAPPC3L, GGH, EEF1AKMT3, GPR150, SLC37A2, PTGFRN, XYLT1, NANOS3, DCAF12L2, MSRB1, LIM2, SLAMF8, POU5F1, RNF10, PGK2,
SLC9B2, C7orf33, HES5, CYP2A6, AURKC, TMOD2, SLC49A3, C3orf22, KLK2, CTIF, GP1BA, MMACHC, NDST4, CTNNAL1, TRO, RAD51B, SIAE, GALNT3, PCDHB7, DNAJC5, FBXO40, CYP39A1, OR13C5, TRPA1, PROM1,
BPIFB1, RNF207, PLVAP, STK38L, H2BC18, KIAA1586, JADE1, NUP210L, FLYWCH2, HDDC3, SLIT2, KIAA0825, BNIPL, ZNF621, TCP10L, FBXL8, UGT2A1, TCAIM, DYM, ZNF726, CST11, RFX8, AQP5, USP48, KDR,
NNMT, SERPINB2, XPNPEP2, CIITA, OVCA2, FAM89B, SAXO4, KCNAB1, UIMC1, ATPSCKMT, ZNF653, NIN, GOT1L1, NACAD, SLC6A11, PDX1, KCNRG, PPP1R1C, CD1A, TET3, CFAP20DC, HPS3, SMIM15, GNG3, ST3GAL5,
LRIT1, ASGR2, FAM185A, DOP1B, CYRIA, TANC2, SACK1G, SFN, CABP5, OR51I1, FFAR2, PLAU, KANK1, HECA, ZNF182, SEZ6L, CPNE8, GLUD2, OR52K2, ALKAL2, C1orf159, NAT2, CARMIL2, SPRED3, TMEM131,
SIRT1, PARP8, DENND5A, NPAS1, OR12D3, INSIG1, TRAK1, RORB, ABHD2, TMEM213, SLITRK2, TMEM101, CREB3L4, VAMP1, TAS2R40, CNKSR3, GLI3, RTBDN, H2BC26, ANKRD39, CTDSP1, TUBA8, CLIC3, LAPTM4B, AQP3,
RRM2B, TRIM43, IVL, SELL, ATRN, VEGFB, C20orf173, SORD, HSD17B3, IFNB1, FUZ, KCNK15, ACSM5, TXNDC17, SLC38A8, TPM3, TMEM150C, PTGES, GPR176, CEP95, FBXW8, CLEC6A, IFT74, SLC9A2, GDPD4,
ATF7IP2, POMC, SOCS4, LTBP1, NLRC4, TMEM108, PCGF6, NMNAT3, KIR3DL2, CFAP300, PCDHGA9, TCN1, BEST3, MAP1S, RHBDF1, DLGAP4, ZCCHC13, SH2B3, RETREG1, ATXN1, CBLL1, ARHGAP28, FAM217A, GMEB1, OR2V1,
DENND6B, MYO19, SUPT3H, MTNR1A, ACBD5, APEX1, VMAC, FOXL2NB, CRAT, GSTK1, CENPQ, CHCT1, SV2C, SOAT2, CABS1, GGACT, MACROH2A2, LRP2, DNAJC5G, LRTM1, CD3D, CHRNA1, OR6C65, MTCL2, ROPN1B,
OR2AP1, LRP10, DENND1C, BEND6, HOXB13, CCN5, TRMT10B, PCDH7, STRN3, CDH26, CBLIF, TMEM248, FBXO46, ZNF784, WNT4, SLC39A3, EYS, EPHA3, CCDC14, NLRP8, DGKB, PODNL1, OTOG, ANGPT4, ARC,
THSD1, VSIG8, ITLN1, ITGB2, CDH8, BBS12, ANKRD23, LRRIQ3, ERICH3, GRM3, GALNT16, PCDHAC1, RASGRP2, OR2H1, IMPA2, SLIRP, ACAA1, GPR135, RPL41, CCDC90B, KHDRBS1, IRX1, RWDD2B, TRPC1, PNPLA7,
ZNF660, FBRSL1, SLITRK4, IFNA10, CORO6, TTLL2, TMEM170A, GPSM3, GJA5, NAGLU, ZC3HC1, CRLF1, FLNB, RASL10A, BMP4, OR52N5, KPNA5, SUCLG1, MAGEB2, RNF113B, VWA5A, SORBS2, SNAP47, DMP1, UQCR11,
GPANK1, ZBTB7A, CHRFAM7A, ALOX15, LPIN2, ZNF480, SERPINA6, PLIN2, FA2H, TESPA1, XDH, MAGI3, PEX5, KCND3, CAV2, SIGLEC10, LUZP4, IL21, AGO3, IMPG2, TOM1, NLRP7, WDR37, KRTAP19-2, TSPAN14,
KIF25, OSTM1, LINGO3, SMARCD2, TACC2, GIMAP5, PIK3C2B, ARID4A, FAM8A1, TINAGL1, DIAPH2, CLGN, ACTRT1, MAP3K11, SERHL2, CFAP47, CDRT15, CLRN3, CEP41, NTRK2, PRR7, OR51E1, KLK1, JAM3, GSX1,
KIFBP, SIGLEC8, RILPL1, PTRH2, SH3GLB2, ZNF346, SPMIP10, CACNA1D, OR4F15, AGPAT4, LRRC3C, OR52E4, ZAP70, ABRAXAS1, NKX3-2, MXD4, SOX21, FANCA, FOXG1, ZNF853, PDZRN3, ERMAP, PNPLA2, ATP4A, VTCN1,
SAMD3, UPRT, LRRC1, PSKH1, GOLGA5, TRIM69, ZFP57, SFXN1, ZFP91, DEFB112, RMND5A, MAGEB1, KIF2B, NR3C2, C8orf76, SENP8, LRRC8E, OR2T12, FAM174C, YBX3, GABARAP, P2RX2, PEMT, RPUSD1, XPNPEP3,
COL12A1, ZNF770, SYNJ2BP, CHADL, USF3, ZDHHC7, NFKBIE, TMEM63C, PRRG2, RHOF, TRIM13, NAGS, SIRPD, ADSS1, STK40, TMEM70, NGB, PCMTD1, SLC9C2, TNNT1, ZNF549, WHR1, SRCIN1, ERMARD, GATC,
SLC35F3, MLNR, MOSPD2, VKORC1L1, STK32B, DMRTA1, KLF2, PLEKHO2, FAM217B, SS18, NXPH2, KCNH7, UCK1, PPP1R15A, MSH3, CACNB2, PGAP4, SLC17A9, OR5T3, SASH3, DND1, GNA15, KRT78, KLRG1, CLCN6,
LURAP1L, CRH, ADAMTSL1, CUZD1, DIPK1C, SMYD2, AGAP2, KRTAP12-1, ARHGAP27, C22orf42, GPR82, CDKN1A, AGXT2, DNASE1L1, ULBP2, FXYD1, ENDOG, CALCRL, ZDHHC12, RNF103, KLHL9, TCEAL1, TPBG, CLCA4, POU3F2,
FMOD, APOC1, ZNF624, ZEB1, SLC37A3, ENTPD8, GNG7, EGFLAM, TGFB2, CHI3L1, STRIP2, OR8B8, TNK1, ADCK5, P3H1, SLFN13, CHKB, OR4N5, GRIA4, MEP1B, ENOX1, ZNF512B, E2F5, THAP4, CYP2C9,
OR5AP2, DIAPH1, CADM1, IFT46, KCNIP2, SLC7A2, KIAA1210, CISH, CACNB3, VDAC3, TMC4, KMT2E, HMGCLL1, DPYSL2, GGCT, PLSCR4, PLEKHF2, GIN1, TMEM245, ZNF630, H3C6, ADIPOQ, ZNF746, HTR7, LAIR1,
AMFR, C11orf16, MAIP1, CBLB, MKS1, QDPR, PDCD2L, BMP8A, ZBED2, ATP6V1B1, GNAT2, BLM, TTLL7, NLRP3, TIAM1, KLHL14, TSFM, TGM6, FKRP, TMEM273, ZNF132, PRPSAP1, RAB3IL1, ZNF785, STAP2,
KLHL10, RXFP4, GATA5, PET100, ISOC1, BMP2, PHEX, NEBL, SPAG16, N4BP2L2, UQCC5, CENPX, EPHX1, VAT1, CCL20, TNK2, ANKRD66, AKR1B1, SESN1, SPX, CHCHD6, KCNA1, PORCN, ZNF444, NFKBIB,
CACNA1C, SMIM7, HLA-DOA, RHO, ADAMTS13, ATPAF1, OR4D5, CCDC126, SPAM1, RNF11, ZMYND10, PRMT9, TRIM11, UCN3, KIF4B, TMEM107, PNLIPRP1, MOB3C, CSF1R, SMIM10, SPINDOC, STARD5, CS, JMY, PARVG,
IFNA16, PIGO, CNTNAP5, SMARCC1, INSRR, LRFN4, KRTAP29-1, SCT, DNAJC12, FOXQ1, HECTD2, IFNA17, CBLC
